Organism: Xenopus laevis
Source: Alliance of Genome Resources disease annotations
Evidence codes: IEA electronic annotation

Associated genes (2):
- kcnc1.L (potassium channel, voltage gated Shaw related subfamily C, member 1 L homeolog): implicated via orthology, IEA based on KCNC1 (Hsa)
- kcnc1.S (potassium channel, voltage gated Shaw related subfamily C, member 1 S homeolog): implicated via orthology, IEA based on KCNC1 (Hsa)

Disease: progressive myoclonus epilepsy 7
A progressive myoclonus epilepsy characterized by onset of severe progressive myoclonus and infrequent tonic-clonic seizures in the first or second decades of life that has material basis in heterozygous mutation in the KCNC1 gene on chromosome 11p15.1.
Identifier: DOID:0111447
Synonyms: EPM7; KCNC1-related condition; KCNC1-RELATED DISORDER; MEAK; myoclonus epilepsy and ataxia due to potassium channel mutation; PME type 7
Parent terms: is a autosomal dominant disease; is a progressive myoclonus epilepsy
